Set: positive regulation of protein modification by small protein conjugation or removal
Species: Homo sapiens
Database: Harmonizome dataset GO Biological Process Annotations
Description: Any process that activates or increases the frequency, rate or extent of protein modification by small protein conjugation or removal. (Gene Ontology, GO_1903322)
Link: http://amigo.geneontology.org/amigo/term/GO:1903322
Set type: biological process
Association: gene-biological process associations from curated gene annotations
Measurement: association by literature curation

Genes (161):
CDC16, PIN1, TRIM67, CDC26, CCDC22, AVPR2, ANAPC10, UBE2D1, PSMD14, PSMD7, MAGEC2, TOLLIP, RWDD3, PINK1, STUB1, PSMD9, HSPBP1, PSMD1, BCL10, PSMA5, PSMC3, PAXIP1, CDK5RAP3, RPS27A, PSMC1,
PSMD12, PSMC6, ARNT, SMURF1, UBE2C, PSMB7, PSME1, CDK1, RASD2, UBB, PSMA7, SUMO3, PSMA8, ADRB2, PIAS1, PSMB3, CDC27, PSMB2, TRIB3, PSMB8, PSMD11, PSMD3, AIMP2, PSME3, COMMD1,
BRCA1, RNF111, ARRDC3, ANAPC1, UBC, PSMA6, PRICKLE1, PTK2, RASSF5, SENP2, HSPA5, UBA52, WFS1, SEPTIN4, PSMA1, CDK9, PTK2B, PIAS3, RNF139, HDAC4, PSMB6, DISC1, PSMB9, UBE2E1, PIAS4,
PSMB11, SPRTN, CAV3, PSMB1, LRRK2, XIAP, PSMC4, CCNB1, CLU, NSMCE3, FBXO5, MALT1, PSMD13, PSMB4, RNF180, NDFIP2, PLK1, ANGPT1, CDC20, TOPORS, ANAPC5, PSMB5, FGFR3, PSMD2, PSMD8,
RNF20, PELI1, BIRC3, FBXW7, UBE2N, PSMD5, PRKN, ARRB2, RCHY1, NHLRC1, PSMB10, ANAPC4, PSMA3, FBXO22, NDFIP1, MTA1, MAPK15, EGF, TRAF6, PSMF1, PTEN, TRAF7, PSMA2, CTR9, PSMC2,
UBE2S, SART3, SPHK1, ANAPC11, FANCI, BTRC, SMAD7, AHRR, RNF40, FZR1, ARRDC4, FKBP1A, BIRC2, SKP1, TBC1D7, PSMC5, TSPYL5, ANAPC7, ANAPC2, UBE3A, TICAM1, STRA13, VCP, CDC23, CUL1,
MUL1, PSME2, RIPK2, PSME4, PSMD6, PSMA4, PSMD4, UBE2L3, AXIN1, PSMD10, CDC14B
